A-673
Homo sapiens, Enrichr library DepMap CRISPR GeneDependency CellLines 2023

Set type: genes whose CRISPR knockout reduces the fitness of a cancer cell line
Resource: https://depmap.org/

Genes (429):
ABHD11, ACHE, ACSL3, ACTL7B, ACTN1, ACTR3C, ADAT3, ADRM1, AIFM1, AJM1, AK2, AKIRIN1, ANAPC13, ANKRD11, ANP32E, ARF1, ARF6, ARID4A, ARPC2, ARPC5, ARPP19, ASCL5, ASH2L, ASPM, ATAD5,
ATP13A1, ATP2C1, ATP5MC1, ATP5MK, ATP5PF, ATP7A, ATXN10, AURKAIP1, BAP1, BARD1, BAZ1B, BCL11B, BET1, BLTP2, BMPR1A, BNIP3, BRAF, BRCA1, BRIP1, BTRC, C16orf86, C17orf58, C1orf52, C1QTNF4, C2orf68,
C5orf15, C7orf25, C9orf78, CAB39, CACNB3, CAMLG, CAND1, CBLL1, CCDC137, CD1D, CD276, CDC25A, CDCA3, CDIN1, CDS2, CENPF, CENPO, CEPT1, CHST8, CHTF18, CHTOP, CIAO2A, CIMIP2A, CIROZ, CIRSR,
CIT, CITED2, CKS2, CLDN19, CLTB, CLTCL1, CNOT2, CNOT9, COA5, COG2, COG4, COPS9, COX18, COX5B, CPD, CRMP1, CSDE1, CSH2, CSTF2, CTAGE9, CTTN, CTXN1, CWC25, CXXC1, CYFIP1,
DCAF8, DDX19A, DEFB115, DHRS4, DIDO1, DIPK1A, DIS3L, DLX5, DNAH2, DNAJA1, DNAJC19, DNAJC2, DNM3, DOLK, DOT1L, DROSHA, DSTN, EDC4, EED, EEFSEC, EFHC1, EFNA3, EFR3A, EHMT2, EIF3L,
ELOF1, ELOVL1, ENO1, ENOX1, EPC1, EPC2, EPOP, ERCC1, ERCC6L, ETV6, EXOC2, EXOC8, FAHD2A, FAM219A, FAM229A, FAM50A, FANCF, FANCM, FAR2, FBXO3, FERMT2, FLI1, FLII, FOXO3, GAD1,
GAGE12H, GATAD2A, GJA1, GLRX3, GOLGA8R, GON4L, GPRC5A, GPX8, GSTA2, GTPBP2, GYPE, H1-2, H1-3, H2AC7, H3C4, HAPSTR1, HECTD1, HEMK2, HJV, HK2, HNRNPA1L2, HNRNPUL2, HOMER3, HYI, ICE2,
IGF1R, IGSF3, INHBE, IRS2, JMJD6, KATNB1, KBTBD2, KCNJ9, KDM8, KIF14, KIF27, KLF16, KPNA2, KPNA4, KRAS, KRTCAP2, LAGE3, LARP1, LENG1, LGI1, LIG1, LRFN4, LSM14A, MACROH2A1, MAEA,
MAIP1, MAPK1, MARCHF5, MARCHF9, MBTD1, MDM2, MERTK, METTL1, METTL17, MICOS10, MICOS13, MIOS, MRE11, MRPL44, MRPL9, MT1G, MTF1, MTFP1, MYBL2, MYH13, MYO18A, MYSM1, MZF1, MZT2A, MZT2B,
NACC1, NAGLU, NASP, NDUFA2, NDUFA5, NDUFA6, NDUFB6, NDUFB8, NEK7, NFATC2IP, NFRKB, NFYA, NGLY1, NIPA2, NIPBL, NISCH, NME2, NME5, NMS, NPEPPS, NPM3, NR2C2, NSMCE1, NSMCE2, NSMCE4A,
NUDT16L1, NUFIP2, NUP35, NXT1, OR2L5, OR2V1, OR4C46, OR4K1, OR6C6, OSBPL9, OVCA2, PABIR1, PARN, PARPBP, PCYT2, PDCD5, PDCL, PDK2, PDZD4, PFAS, PGAP3, PI4KB, PIGO, PIK3CA, PIK3R4,
PLAC9, PNISR, POLD4, POLE3, POU2F1, PPA2, PPIH, PPL, PPP1R1A, PPP4R3A, PRAMEF18, PRCC, PRDM10, PRODH2, PRRC2A, PSPC1, PSTK, PTBP1, PTDSS1, PTK2, PTMS, PTTG1, RAB11A, RAB7A, RABIF,
RAC3, RALBP1, RARS2, RDM1, REST, RHBDF1, RHOF, RMND5A, RNASEH2A, RNF168, RNF40, RPS6KB1, RRAGA, RRP36, RUNX2, SCARF1, SCG5, SCNM1, SDF2L1, SEC62, SELENOH, SEPHS2, SEPSECS, SEPTIN2, SETD2,
SETDB1, SH3BP5L, SINHCAF, SIRT7, SIX1, SLC15A3, SLC25A41, SLC29A2, SLC2A1, SLC39A10, SLC44A2, SLC6A8, SNAP29, SOCS4, SOWAHC, SPATA13, SPNS1, SPRING1, SREK1, SRRM2, SRSF9, SSBP3, SSX5, STAG3, STAMBP,
STEAP2, STT3A, SUZ12, SVBP, SYNCRIP, TADA2A, TADA3, TAF3, TAX1BP3, TBL1XR1, TCERG1, TEDC2, TEN1, TGM1, THAP12, THAP3, TIPARP, TIPRL, TLN1, TMEM167A, TMEM240, TMEM41B, TMEM80, TMEM97, TOR2A,
TOX4, TPRKB, TRIM28, TRIM43, TRIM45, TRIM47, TRIM8, TSC22D2, TSEN34, TSHB, TUBD1, TUBE1, TULP1, TUSC3, TWF1, TXNDC17, TXNRD1, UBE2H, UBE2J2, UBE2V1, UBE2Z, UBE4B, UGCG, UMPS, UNC45A,
UQCRQ, USE1, VCPKMT, VEZT, VPS29, VTI1B, WAC, WARS2, WDR44, WHAMM, WIPF2, WSB2, XAGE3, YEATS2, YPEL1, ZDHHC11, ZDHHC8, ZEB2, ZFAND5, ZFC3H1, ZGRF1, ZMYND8, ZNF143, ZNF425, ZNF486,
ZNF689, ZNG1A, ZRANB2, ZZZ3
